Organism: Homo sapiens
Source: Enrichr library ARCHS4 TFs Coexp
Set type: genes whose expression correlates most with the named gene across public RNA-seq samples
Resource: http://amp.pharm.mssm.edu/archs4

Genes (299):
ABCA9, AC007256.5, AC008072.1, AC008686.1, AC010886.2, AC156455.2, ACBD7, ACOT11, ADAM32, ADAMTS4, ADAMTSL3, AF111168.1, AGO3, AL023806.1, ALG14, AP1S3, AP4S1, ASB3, ASPA, ASTN2, ATP10B, ATP1A4, ATXN3, B3GALNT2, BCAS4,
BLOC1S6, BNIP3P37, C12orf60, C12orf76, C1orf167, C2CD3, C2orf81, C2orf92, C4orf36, C5AR2, CA5A, CACNA1A, CATSPERB, CCDC122, CCDC125, CCDC144A, CCDC169, CCDC90B, CCSER1, CDKL5, CEP43, CFAP251, CFAP54, CFAP69, CFAP92,
CHST12, CLN5, CNKSR3, CTD-2285G11.1, CTD-2521M24.4, CYB5R5, DCC, DCDC1, DISP2, DMAC2L, DNASE1, EFCAB11, EFCAB12, EPB41L4A, EPPIN, ERVW-1, F2RL3, FAM124A, FAM177A1, FAM221A, FAM228B, FAM241A, FBXL18, FBXL2, FBXL20,
FBXO15, FEM1A, FGD5, FGF9, FOXL2NB, FRK, FSIP2, FTO, GABPB2, GADL1, GCM1, GDPGP1, GEMIN6, GLB1L3, GPLD1, GPR137C, GSTO2, GTF2IRD2, HCAR1, HELB, HERC2P5, HERC2P8, HINFP, HLA-DQA1, HLA-L,
HMGB1P7, HNRNPA1P54, HNRNPA1P74, HOOK3, HTN1, IBA57, IFT81, INO80C, INSYN1, INTU, KAT7, KCNJ15, KCNK6, KCNU1, KCNV1, KIAA1328, KIAA1958, KIF6, KLF8, KLHL33, KPNA5, KSR2, LASP1NB, LHFPL5, LINC02210,
LPIN3, LYPD5, LYRM4, MAGI2, MAPKAPK5, MARVELD3, MCF2L2, MED28, METTL21A, MGAT4C, MIPOL1, MORC4, MPV17L, MRE11P1, MTHFD2P1, MTRFR, MYLK3, MYO15A, NCALD, NDUFV3, NEDD4, NEGR1, NEK5, NKAP, NMNAT1,
NOPCHAP1, NOS1, NPFFR1, NRDE2, ODF2L, OLA1P3, OLAH, OPA3, OR7E94P, ORC4, ORC6, P2RX5-TAX1BP3, PANO1, PCDHA10, PCDHA4, PCDHB1, PDP2, PDZD7, PES1P2, PGBD4, PKD1L2, PLEKHA1, PLEKHM1P1, POLR2J3, PPIAL4G,
PPIL6, PRR19, QPRT, RASEF, RBM22P2, RBMXP4, REDIC1, RIC3, RP11-124L9.1, RP11-124L9.2, RP11-153M7.3, RP11-25H11.1, RP11-307A17.2, RP11-354K4.1, RP11-382M14.1, RP11-455G16.1, RP11-478B9.2, RP11-484L7.1, RP11-484L7.2, RP11-570L14.1, RP11-5N19.3, RP11-646I6.3, RP11-667F9.1, RP4-701O16.5, RP5-1000K24.2,
RPAP2, RPS6KA5, RPSAP36, RPSAP48, RSPH6A, RUFY2, SAG, SBF2, SCAI, SCAND2P, SCIN, SCLY, SCML2P1, SENP7, SEPTIN14, SFT2D2, SHISA9, SHOX, SLC14A2, SLC25A16, SLC28A2, SLC35E3, SLC9A4, SLFN12L, SPACA6,
SPATA17, SPATA6L, SPC25, SPIRE2, SRGAP1, SSTR2, STK33, SULT1B1, SUZ12P1, TBC1D32, TBC1D8B, TCAF2, TEX9, TIGD1, TLCD2, TMC2, TMEM116, TMEM182, TMEM192, TMEM212, TPH2, TRIM49D2, TRIM72, TRIM73, TSLIG3C,
TSPAN10, TSSC2, TTC34, TTC7B, UNC80, VDAC1P8, WDPCP, WTIP, XKR9, YIPF4, ZBTB20, ZBTB25, ZBTB8A, ZBTB8B, ZC3H11D, ZC3H14, ZCCHC4, ZDHHC15, ZDHHC24, ZNF26, ZNF268, ZNF273, ZNF283, ZNF333, ZNF347,
ZNF37BP, ZNF383, ZNF397, ZNF431, ZNF445, ZNF471, ZNF506, ZNF527, ZNF556, ZNF562, ZNF578, ZNF616, ZNF665, ZNF670-ZNF695, ZNF674, ZNF688, ZNF70, ZNF713, ZNF714, ZNF791, ZNF793, ZNF8, ZNF891, ZNF99

Gene set: ZNF493 human tf ARCHS4 coexpression
